Organism: Homo sapiens
Source: Harmonizome dataset GeneSigDB Published Gene Signatures
Set type: PubMedID
Association: gene-PubMedID associations by PubMedID of publication reporting gene signature
Measurement: association by data aggregation

Genes (24):
- VIPR1 (vasoactive intestinal peptide receptor 1)
- DLG1 (discs large MAGUK scaffold protein 1)
- GNAI2 (G protein subunit alpha i2)
- SETD5 (SET domain containing 5)
- TFRC (transferrin receptor)
- IMPDH2 (inosine monophosphate dehydrogenase 2)
- TRA2B (transformer 2 beta homolog)
- MYLK (myosin light chain kinase)
- PROS1 (protein S)
- QARS
- RPN1 (ribophorin I)
- TNNC1 (troponin C1, slow skeletal and cardiac type)
- NR1D2 (nuclear receptor subfamily 1 group D member 2)
- ARF4 (ARF GTPase 4)
- TKT (transketolase)
- HES1 (hes family bHLH transcription factor 1)
- UQCRC1 (ubiquinol-cytochrome c reductase core protein 1)
- DRD3 (dopamine receptor D3)
- RFTN1 (raftlin, lipid raft linker 1)
- MANF (mesencephalic astrocyte derived neurotrophic factor)
- FLNB (filamin B)
- NDUFB7 (NADH:ubiquinone oxidoreductase subunit B7)
- EIF1B (eukaryotic translation initiation factor 1B)
- GYG1 (glycogenin 1)

Set: 11779836-Table2
Study: PMID:11779836
Link: http://genesigdb.org/genesigdb/signaturedetail.jsp?signatureId=11779836-Table2
